Organism: Homo sapiens
Source: Enrichr library Rummagene signatures
Set type: gene sets mined from supplementary tables of open-access papers
Resource: https://rummagene.com/

Labelled down (614):
AARS2, ABCA8, ABCC3, ABHD14B, ABI3, ABI3BP, ACAD8, ACADM, ACADS, ACADSB, ACADVL, ACAT1, ACO2, ACOT1, ACOT11, ACOT2, ACSF2, ACSM3, ACSS2, ADAM10, ADD1, ADD3, ADH1A, ADH1B, ADH1C,
ADH5, AFG3L2, AGFG2, AGL, AGR2, AGR3, AHCYL2, AK3, AKAP9, AKR1B10, AKR1B15, AKR1C1, AKR1C2, AKR1C3, AKR1C4, AKR7A2, AKR7A3, AKR7L, ALDH1A1, ALDH3A2, ALDH5A1, ALDH6A1, ALDH9A1, ANK2, ANK3,
ANKRD13A, ANKS4B, ANO10, ANXA13, AOC1, AP1G1, AP1M2, AP1S1, APOBR, APPL2, ARF6, ARHGAP8, ARHGEF10L, ARMH3, ARPC1A, ARRB1, ARSA, ASAH1, ASL, ASPA, ASRGL1, ASS1, ATP1A1, ATP1B1, ATP2A3,
ATP5F1A, ATP5F1B, ATP5F1C, ATP5IF1, ATP5ME, ATP5MF, ATP5MG, ATP5MGL, ATP5MK, ATP5PB, ATP5PD, ATP5PF, ATP5PO, ATP8A1, ATP8B1, B3GALT5, B3GNT3, B3GNT6, B3GNT7, BCAS1, BCAT2, BCKDHA, BCL2L15, BDH1, BDH2,
BPNT1, BTD, CA12, CA2, CADM1, CAMK2D, CANT1, CAPN5, CAPN9, CARMIL1, CASD1, CASP6, CASP7, CBR1, CBR4, CD209, CD2AP, CD48, CD9, CDC50B, CDH1, CDH17, CES2, CES3, CGN,
CHDH, CHGA, CKB, CKMT1A, CKMT1B, CLCA1, CLCA4, CLDN3, CLMN, CLYBL, CMA1, CMAS, CMBL, CNNM4, CNRIP1, COG2, COQ3, COQ5, COQ6, COQ7, COQ8A, COQ9, CORO2A, COX11, COX4I1,
COX5A, COX5B, COX6A1, COX6B1, COX6C, COX7A2, COX7A2L, COX7A2P2, CPA3, CPE, CPM, CPQ, CPT1A, CPT2, CPTP, CRACR2A, CRELD2, CRIP1, CRYL1, CRYM, CST3, CTBS, CTH, CTSA, CTSC,
CTSS, CTSZ, CYC1, D2HGDH, DBT, DCPS, DCXR, DDAH1, DDC, DDT, DDTL, DECR1, DENND2D, DGLUCY, DHRS1, DHRS11, DHTKD1, DLD, DLG1, DNAJC11, DNPH1, DOP1B, DSC2, DSP, DYNLT1,
ECH1, ECHDC1, ECHDC2, ECI1, ECI2, ECSIT, EDEM3, EIF4E3, ELAPOR1, EML1, EML2, ENTPD2, ENTPD5, EPB41L3, EPCAM, EPHX1, EPHX2, EPPK1, ERGIC1, ERN2, ESRP1, ETFA, ETFB, ETFDH, ETHE1,
EXD2, F11R, FABP5, FABP5P3, FAHD1, FAM162A, FAM177A1, FAM3D, FARP2, FAS, FCGBP, FCSK, FGD4, FH, FHIT, FN3K, FRYL, FUCA1, FUCA2, FXYD3, GAL3ST2, GALM, GALNT12, GALNT3, GALNT7,
GALT, GANC, GATD3, GATM, GBA2, GCG, GCNT3, GDPD3, GFPT1, GLIPR2, GLOD4, GLTP, GMDS, GMPPA, GMPPB, GNA11, GNAO1, GNE, GNG2, GNG7, GOLM1, GOLPH3L, GOT1, GPA33, GPD1L,
GPHN, GPT, GSR, GSS, GSTM2, GUSB, HAAO, HADH, HAPLN1, HDDC2, HDHD3, HEATR5B, HECTD3, HEPH, HEXA, HEXB, HIBCH, HIGD1A, HK2, HMGCL, HMGCS2, HPGD, HSD11B2, HSD17B11, HSD17B2,
HSD17B8, HSDL2, HTATIP2, IDH1, IDH3A, IDH3B, IDH3G, IDUA, IGFBP2, IMPA2, IQGAP2, IRF4, IRF6, ISOC1, ITGA3, ITIH5, ITLN1, ITLN2, ITM2C, IVD, JCHAIN, JUP, KBTBD11, KIF13B, KLC4,
KYAT3, L1CAM, L2HGDH, LDHD, LGALS3, LGALS4, LGALS9, LGALS9B, LGALS9C, LGALSL, LIMA1, LIMK2, LIPA, LLGL2, LPCAT4, LRBA, LRRC1, LTBP4, MAN1A1, MANBA, MAOA, MAP2K6, MAPK3, MATN2, MCCC1,
MEP1A, MGST1, MGST3, MLPH, MLYCD, MMUT, MOB3A, MPC2, MROH1, MRPL11, MRPL44, MRPS16, MRPS2, MRPS30, MRPS34, MT-ATP8, MT-CO2, MT-ND1, MT-ND4, MT-ND5, MTARC2, MTIF2, MTM1, MUC2, MYH14,
MYO1A, MYO1D, MYO5C, MYO7B, NAAA, NADSYN1, NAGA, NANS, NAPRT, NAT1, NAT2, NAXD, NCAM1, NDRG2, NDUFA10, NDUFA11, NDUFA12, NDUFA13, NDUFA2, NDUFA5, NDUFA6, NDUFA7, NDUFA8, NDUFA9, NDUFAB1,
NDUFAF1, NDUFB1, NDUFB10, NDUFB3, NDUFB4, NDUFB5, NDUFB6, NDUFB7, NDUFB8, NDUFB9, NDUFC2, NDUFC2-KCTD14, NDUFS1, NDUFS2, NDUFS3, NDUFS4, NDUFS5, NDUFS6, NDUFS7, NDUFS8, NDUFV1, NDUFV2, NGLY1, NIF3L1, NIPSNAP3A,
NIPSNAP3B, NIT1, NME3, NOSTRIN, NPC2, NT5DC1, NTPCR, NUBPL, NUCB2, NUDT12, NUDT9, OXCT1, OXSM, P2RX4, PACSIN2, PADI2, PAFAH2, PAG1, PAM, PAPSS2, PBLD, PCCA, PCCB, PCDH1, PCK1,
PCK2, PCYT2, PDCD4, PDE3A, PDE4DIP, PDE5A, PDK1, PDK2, PDSS2, PDXDC1, PDXDC2P, PFKFB2, PFKL, PGAP4, PGM1, PHYKPL, PKP2, PLCD1, PLCD3, PLCG2, PLD1, PLD3, PLP1, PLPP3, PLS1,
PLVAP, PMM2, PPA2, PPFIBP2, PPIF, PPP2R5A, PRDX5, PREP, PRKACB, PRKAG2, PRKAR2B, PROCR, PRPH, PRPSAP2, PRXL2B, PTER, PTGR2, PTGR3, PTPRF, QSOX1, RAB25, RAB4A, RABAC1, RBM47, RDH14,
REG4, RETSAT, RMDN2, RNASE4, RNASET2, RNPEP, RPS6KA1, RTN4IP1, S100A14, SAR1B, SCIN, SCO2, SCP2, SCYL3, SDF2L1, SDF4, SDHA, SDHB, SDHC, SDSL, SEC11C, SEC23B, SELENBP1, SELENOS, SEPHS2,
SGSH, SGSM3, SH3BGRL2, SH3BP1, SHMT1, SIAE, SIGIRR, SIGLEC1, SIGLEC24P, SIGLECL1, SLC25A11, SLC25A24, SLC26A2, SLC26A3, SLC44A1, SLC44A2, SNX7, SORL1, SPCS2, SPCS3, SPINT1, SPR, SQOR, SRI, ST14,
ST6GALNAC1, STAP2, STARD10, SUCLG1, SUCLG2, SULT1A1, SULT1A2, SULT1A3, SULT1A4, SULT1B1, SYNE2, SYNJ2BP, SYTL2, TCEA3, TDP2, TEP1, TFF3, TJP3, TM9SF2, TMPPE, TNXA, TNXB, TOM1L1, TP53I11, TPD52,
TPMT, TPPP3, TPSAB1, TPSB2, TRAF3IP3, TRPM4, TSLIG3C, TSPAN13, TSPAN8, TST, TTC38, TTC39A, TUBA4A, TXN2, TXNDC5, TXNRD2, UAP1, UBE2J1, UGDH, UGP2, UGT1A10, UGT1A7, UGT1A8, UGT1A9, UGT2A3,
UQCR10, UQCRB, UQCRC1, UQCRC2, UQCRFS1, UQCRFS1P1, UQCRH, UQCRHL, UQCRQ, USH1C, VILL, VWA5A, ZG16, ZZEF1

Set: PMC8899079-Table1.XLSX-C-Down-proteins-Gene
Study: PMC8899079
